Organism: Homo sapiens
Source: Harmonizome dataset GeneRIF Biological Term Annotations
Set type: biological term
Association: gene-biological term associations from literature-supported statements describing functions of genes
Measurement: association by literature curation

Genes (37):
- ALB (albumin)
- APP (amyloid beta precursor protein)
- ASIC1 (acid sensing ion channel subunit 1)
- B2M (beta-2-microglobulin)
- BNIP3 (BCL2 interacting protein 3)
- CAV1 (caveolin 1)
- CD209 (CD209 molecule)
- CD81 (CD81 molecule)
- CLIC2 (CLIC family member 2)
- CTSB (cathepsin B)
- CXCL8 (C-X-C motif chemokine ligand 8)
- EPHA1 (EPH receptor A1)
- FCAR (Fc alpha receptor)
- FCGRT (Fc gamma receptor and transporter)
- GART (phosphoribosylglycinamide formyltransferase, phosphoribosylglycinamide synthetase, phosphoribosylaminoimidazole synthetase)
- GPR68 (G protein-coupled receptor 68)
- HSD3B2 (hydroxy-delta-5-steroid dehydrogenase, 3 beta- and steroid delta-isomerase 2)
- HVCN1 (hydrogen voltage gated channel 1)
- LALBA (lactalbumin alpha)
- LDHA (lactate dehydrogenase A)
- MAPK14 (mitogen-activated protein kinase 14)
- NEO1 (neogenin 1)
- NFKB1 (nuclear factor kappa B subunit 1)
- OPRM1 (opioid receptor mu 1)
- PRL (prolactin)
- PRLR (prolactin receptor)
- RGMB (repulsive guidance molecule BMP co-receptor b)
- SFTPB (surfactant protein B)
- SLC19A2 (solute carrier family 19 member 2)
- SLC19A3 (solute carrier family 19 member 3)
- SLC9A1 (solute carrier family 9 member A1)
- SLCO1B3 (solute carrier organic anion transporter family member 1B3)
- STAR (steroidogenic acute regulatory protein)
- TLR3 (toll like receptor 3)
- TLR8 (toll like receptor 8)
- TLR9 (toll like receptor 9)
- TP53 (tumor protein p53)

Gene set: phdependent
